endothelial cell differentiation
Bos taurus, Gene Ontology annotations

The process in which a mesodermal, bone marrow or neural crest cell acquires specialized features of an endothelial cell, a thin flattened cell. A layer of such cells lines the inside surfaces of body cavities, blood vessels, and lymph vessels, making up the endothelium.

Identifier: GO:0045446
Parent terms: is a epithelial cell differentiation; part of endothelium development
Child terms with annotated genes: endothelial cell development (21); cardiac endothelial cell differentiation (1); lymphatic endothelial cell differentiation (4); blood vessel endothelial cell differentiation (2); endothelial cell fate commitment (2)
Aspect: biological process
Evidence codes: IEA electronic annotation; ISS sequence or structural similarity

Genes annotated directly (3):
- FSTL1 (follistatin like 1): involved in, ISS; IEA
- KDM6B (lysine demethylase 6B): involved in, IEA
- MESP1 (mesoderm posterior bHLH transcription factor 1): involved in, IEA

Further genes annotated to more specific terms (27):
- RAPGEF2 (Rap guanine nucleotide exchange factor 2)
- BMPR2 (bone morphogenetic protein receptor type 2)
- MET (MET proto-oncogene, receptor tyrosine kinase)
- RAP2C (RAP2C, member of RAS oncogene family)
- NOTCH1 (notch receptor 1)
- CDH5 (cadherin 5)
- TJP3 (tight junction protein 3)
- DLL1 (delta like canonical Notch ligand 1)
- CLDN3 (claudin 3)
- HPSE (heparanase)
- MSN (moesin)
- RAP1B (RAP1B, member of RAS oncogene family)
- CUL3 (cullin 3)
- PROX2 (prospero homeobox 2)
- KCTD10 (potassium channel tetramerization domain containing 10)
- DSP (desmoplakin)
- COL18A1 (collagen type XVIII alpha 1 chain)
- PPP1R16B (protein phosphatase 1 regulatory subunit 16B)
- PROX1 (prospero homeobox 1)
- PECAM1 (platelet and endothelial cell adhesion molecule 1)
- PDE2A (phosphodiesterase 2A)
- AMOTL2 (angiomotin like 2)
- TJP2 (tight junction protein 2)
- F11R (F11 receptor)
- RAP1A (RAP1A, member of RAS oncogene family)
- ACVRL1 (activin A receptor like type 1)
- F2RL1 (F2R like trypsin receptor 1)
